Organism: Escherichia coli K-12
Source: Gene Ontology annotations
Aspect: cellular component
Evidence codes: IBA biological aspect of ancestor; IDA direct assay; IPI physical interaction

Genes annotated directly (2):
- pheS: part of, IPI PMID:21082706; IDA PMID:4603142
- pheT: part of, IPI PMID:21082706; IDA PMID:4603142; IBA

GO term: phenylalanine-tRNA ligase complex
An enzyme complex that catalyzes the ligation of phenylalanine to tRNA(Phe), forming L-phenylalanyl-tRNA(Phe).
Identifier: GO:0009328
Parent terms: is a catalytic complex; part of cytoplasm
